# SOX4 (SRY-box transcription factor 4) (part 2 of 5)

Organism: Homo sapiens
Source: GTRD 20.06
Method: at least one ChIP-seq meta-cluster of the factor in the promoter, -1000 to +100 bp from the transcription start site

Bound genes, continued:
PTH1R, QARS1, RIIAD1, IDE, ATF3, ENSG00000231703, ZHX3, AL137024.1, PPM1A, TLE3, MED12, ADAP2, TES, HYMAI, RPL23AP5, HTATIP2, ENOPH1, MTERF4, EIF3E, TCP1, CDK17, CEP72, TPX2, CEP350, DNAI4,
NDUFS4, LAMP3, RPL21P117, ELOVL5, CDK2AP1, RPSA, SCRN2, VPS13B-DT, RPS4Y1, ENSG00000269859, AC104389.5, ZNF219, PQBP1, CIAO2A, LINC02884, LRRC8A, AC016876.3, SNORD50B, SACK1G, RPS14P6, ENSG00000259424, ALG14, VASH1, IRAG1, LINC00316,
LINC01990, AGBL5-AS1, ZC3HAV1, ENSA, MOCS2, ENSG00000260170, AC005785.1, LINC00327, MAPRE2, KLRC1, KHDC1, AC026954.3, RHOV, AL158835.2, RBM23, TOP1, SHC2, FBXL19, USP25, EZR-AS1, PCDHGB3, ACTG1, SKIDA1, P4HA2, LINC03036,
IL10, ENSG00000223799, RBM34, TNIK, BTBD19, FRYL, MKS1, XKR9, IL6-AS1, DTL, ENSG00000105889, SSBP1, PLCD3, DAB2IP, CCDC18, SRRT, SPOCK1, UNC119B, ATOSA, HDAC2, HMGN3, AC023051.1, AL358472.4, SP2, ENSG00000254929,
HNF4A, IPO9, PSEN1, CTPS2, ATP11C, SLC30A4, AGGF1, FAM114A2, SYT5, HLCS, CBY1, ADAMTS15, POGLUT2, ABL2, DMWD, PEX11G, PDS5A, ENSG00000250264, UPF3B, ZDHHC8BP, CAPS, TPBG, RIPOR3-AS1, CENPK, ENSG00000265257,
PITX3, TGFBR2, SLC5A6, TOMM40L, ABCG4, GPT2, FAM162A, MED9, POFUT1, RING1, PCMT1, ENSG00000254854, NR2C2AP, LOC101928924, GRIP1, LTAP1, RBM41, DPP8, EIF4E, ENSG00000220347, ZNF26, EAPP, SFT2D1, EDEM1, WASF1,
ENSG00000280571, RHPN1-AS1, LDB1, AC083843.2, ENSG00000279689, FRMPD3, SCAF1, IFI44, C1GALT1C1L, ERCC4, ENG, RPS5P5, TACC3, KLF2-DT, ENSG00000272662, AC099550.1, SH3YL1, INTS5, AC005332.4, SACM1L, EI24, MOV10, KLC1, FBXW5, ENSG00000203497,
USP41P, ENSG00000256742, NR4A1, SCG3, TP53RK, LRRC2, TWSG1-DT, HHATL, YWHAG, PCM1, HCG18, HES6, AC022154.1, PRKAA1, HERC3, WDR87, POLD4, ENSG00000233797, AL356859.1, MSRB3, AK9, RNU6-520P, HERC1, UGGT1, DST,
LAMTOR5-AS1, TRMT1, MRPS23, ENSG00000233664, IGFLR1, HSD17B12, SNTG1, IL5, SYNRG, SDK1, C9orf57, NR2F6, ENSG00000233255, FAM133B, CEP44, LINC02098, COL3A1, HSPA7, AC074044.1, ENSG00000272525, DNASE1L1, ADAMTS3, GLT8D2, CDK14, SPINT2,
A2M-AS1, LOC107984827, SLCO5A1, SERPINB1, MED28, MED1, GALNT1, UQCC4, SLC12A8, GATD1, STK17B, CCDC9, UFD1, RPL31P18, ENSG00000231188, SLC25A40, FGFR1, C1RL-AS1, DKK1, CCDC88C, NGFR, KAT14, AC104564.3, PKN2, ACD,
MAPK14, SLC4A8, WDR46, AC090617.2, SYCE1L, EFCAB11, RNASEH2A, AP001160.3, DOCK6, NUP188, ELAC2, HIGD2B, SCOC, RNA5SP493, ACTR1B, BRD3, ST6GAL1, ENSG00000273472, HMGXB4, NKAPP1, STARD4-AS1, ZBTB6, SOX9-AS1, SNTB2, AFDN,
MIR27B, CLEC18B, LRP1B, H2AC4, ISG20L2, SLC33A1, RPL37A-DT, ENSG00000238279, H2BC11, DDX31, LOC124904154, AP002433.1, VPREB3, UACA, EXOC5, BRD1, PRCD, CCDC112, ZNF322, GPD2, IGSF3, ANKHD1-DT, TFB1M, TSTD3, SAFB2,
ENSG00000256646, AAK1, ENSG00000258539, LOC124904613, FAM3C, TMC7, CMPK1, SLC4A10, NELFCD, PLXNB2, AC009570.1, CRACD, ENSG00000274086, ENSG00000279275, GTF2H2C, GLRX3, LRIG3, H2AZ2-DT, PSMB10, ZNF606, TMEM39B, SPC25, TMBIM1, SDHA, WSB2,
TOR1B, TEAD3, SMPDL3B, TSPAN19, GPHRA, RN7SL473P, REM2, DIS3L2, WDR6, FBXO25, MPP7, NDUFAF3, PDK3, DCHS2, AFAP1L1, DNAH2, NRIP3-DT, MNAT1, MIR3190, FSD1L, AC132872.2, IRAK3, ENSG00000273512, LOC105370024, CRAT,
AZGP1P2, PTGFR, EML6, CSTF3-DT, PYM1, H4C5, GGA2, SHARPIN, TSLIG1, SLC27A5, RBM12B, RALB, DOCK4, GABBR1, LINC02509, FBXO36, CCR1, AC104187.1, CDH6, DHFR, PPOX, RAB11FIP4, ENSG00000267751, DPF1, HDAC1,
RANBP6, LINC02614, SMIM36, HIF1A-AS3, KTN1-AS1, ENSG00000224263, NT5DC2, AC090912.1, ENSG00000280295, CFAP97, ENSG00000275386, SARS2, RAPGEF5, RALGDS, ZEB2-AS1, IFT74, STAM-DT, GEM, ILF3, PRKCI, DPM1, FOXN2, CD109, RNASEH2C, RNLS,
ZNF747, DNAAF4, AC010761.6, SNHG1, CGGBP1, SLC20A2, ANKRD19P, IKZF4, LOC105375743, SYAP1, CDC73, ZFTRAF1, RNA5SP242, ENSG00000221514, ITPKA, ARHGEF7, CARF, ENSG00000260778, RRP7BP, MTTP, FAM204A, TAF11, PTPRK, EXOSC4, AC022150.3,
CORO6, PRPSAP2, RHOF, ZBED5, RTL1, SLC25A15, ZNF236, AC093627.3, CYRIB, ORC1, SDCBP2-AS1, RNF170, AMZ2, WDR89, ENSG00000270228, ZFAND3-DT, FRRS1, BMP4, KLF3, PJA1, AP005432.2, MET, ENSG00000260565, NTHL1, ZMYND8,
ADAMTSL1, RPL36, TMEM94, CUL4A, CMTM8, PRMT2, RPL22L1, ALOX12B, KLHL28, CNIH3-AS2, AC026785.3, AC074032.1, AQR, AC110058.1, ENSG00000257808, RTCA, RBPJ, OPLAH, USP53, MAP3K10, RPL13, ENSG00000260000, MIR4522, NRL, PITPNC1,
SERP1, RAI2, ARHGAP20, MYL6, MLKL, KCNN4, RAB2B, AL352984.1, DCAF15, FLOT1, TMEM63A, ENSG00000279601, HAPLN1, CDC6, CRB3, B4GALT6, RPA3, RAB27A, AC090559.2, ZFP90, NBPF19, THAP7, OLFML3, QTRT2, MAP2K5-DT,
DCDC1, RWDD3-DT, RNU4-60P, LINC02984, SUCLG1, HLTF, SETDB2, PRR7, LINC03227, Metazoa_SRP, ENSG00000282718, SLU7, EDRF1-DT, ZEB1-AS1, VIRMA-DT, ENSG00000245322, SLC15A3, RASSF2, CNBD2, MIR3678, LVRN, ENSG00000226074, SH3BP5L, ZBTB40, PDK2,
TXNL1, ENSG00000228782, ZNF295-AS1, KRABD1, SLC28A2-AS1, SHC1, NLRC5, ERI2, PCED1B-AS1, AC087623.3, ENSG00000257052, TTC14-DT, PPM1B, HIKESHI, FANCA, B4GALT5, TNFRSF19, LOC101928782, SLC26A2, ZWINT, SNRPF-DT, BRAT1, ENSG00000280034, RINT1, ABI1,
IMPA2, AHI1-DT, DCST2, MXD1, TAF6L, ISOC1, METTL26, ELF2, ENSG00000233117, APP, AIFM2, HIBADH, ENSG00000231147, HTD2, CEP131, RPL30P9, ENSG00000240216, VPS13B, CASP9, GZF1, SNX30-DT, LNX2, TEX264, SRPRB, CCDC59,
OSM, PRPF39, YAP1-DT, AMBRA1, ZNF736, TCTA, RHOD, SSRP1, C21orf91, AL136361.1, ZNF362, AOAH, CTNND2, TCHP, FKBP10, PARN, DISC1, PARP3, ENSG00000256004, GXYLT1, AC090360.1, CD46, GSPT2, AL136115.1, DNAH12,
AFAP1, ENSG00000235354, ATP7A, SNAP29, NME1, ADGRL3, SCGN, PLEKHG2, ADNP, ENSG00000259826, GPAT3, IRAK4, CUX1, CYP39A1, MAPK6-DT, AC008060.2, HSPA14, CAMK2N2, CNTNAP5-DT, LINC02912, CLPX, ZFAND2A, MTIF2, LINC00857, MORN4,
USP2-AS1, CDC25B, LIN54, NUP155, NINL, INAFM1, ELOA2, DLG3-AS1, ISOC2, ENSG00000271040, ATIC, AC103925.1, PRRG2, OXSM, IL10RA, CNGB1, C19orf44, KRT18, ENSG00000133961, GCN1, MSL2, H2BC9, AC091271.1, PPIAP56, HS1BP3-IT1,
NOL10, MRPL30, FOXL1, LINC02971, OSGIN1, ENSG00000268186, BCL2L12, ENSG00000278922, LRSAM1, CDKAL1, ENSG00000277511, LAMTOR1, SLC19A3, APOBEC3D, RAB1A, FOXN3-AS1, EIF2AK4, KLF4, PER3, RBMX, PDCD6IP, LINC01635, COX5B, ENSG00000221990, LOXL1-AS1,
ENSG00000258017, DHX57, HNRNPA1, ZSCAN16-AS1, ENSG00000255958, DANCR, CNIH3, SLC4A2, ARHGEF19, TUFM, PFAS, LINC02454, KXD1, AC078929.1, ENSG00000273291, AL117335.1, BOK, REV3L, PTCD1, SHB, DHRS9, SEC63, NLGN2, RMND5B, PHOSPHO2,
SPATA31G1, PHF13, ZBTB25, NGLY1, ENSG00000253552, ERBB2, TERF1, ENSG00000260430, ENSG00000267952, BTD, AC107884.2, SLC16A13, AC108134.2, RPLP2, KMT2A, ENSG00000227014, AC004943.1, FAM193A, TRAV16, MRFAP1L1, NAPEPLD, KLHL8, CUL7, TRIM25, ZNF697,
AC018690.1, AMN1, LARP4B, MBD5, DMAP1, RSF1, VTRNA1-3, PCDHGC5, ENSG00000268173, AC016405.2, H4C11, EMSY-DT, AC092143.2, LINC01485, AL513211.1, PHF8, RN7SL454P, NUDCD2, ZFAND4, AC002456.1, UCK2, PRPS2, RNF32-DT, FYB1, ZNF226,
AL358933.1, AC109322.1, AC009309.1, UBALD1, ENSG00000206828, GATA6, ENTPD1-AS1, ANTXRL, RUNDC3A, AC005523.1, CPLX3, AC027277.2, ZFP82, DCAF7, ICE2, AL161785.3, SRP72, NDST3, TMA16, C2CD2L, C9orf43, WEE1, PURPL, DNASE1L3, UNC5B-AS1,
MPZL3, LYSMD4, BBS12, PNRC1-DT, COA8, ENSG00000255104, ENSG00000279803, KRT5, CTHRC1, CDK19, NPW, DDN, SNX11, ZNF10, CCDC169-SOHLH2, CSE1L-DT, MBTPS1, ENSG00000263884, ENSG00000158169, GMFB, TRIM41, HROB, MCFD2, APOE, CADPS2,
MAP3K13, FHL1, ZDHHC16, CCDC170, AP000892.1, TNKS2-DT, WDR5, ADAMTS7, AC007493.2, ENSG00000238324, ENSG00000226419, RNA5SP40, XKR8, RASAL2, RNA5SP146, GDAP2, STAB1, VWA8, HAPSTR1, MIR3913-1, RALA, LINC00863, TUBA4A, ZNF444, AC097358.2,
KIF15, LYSMD1, ATMIN, HADHB, ZHX1-C8orf76, WASHC2C, WDR5B, PDPR2P, PMF1-BGLAP, AATF, SMG7, MIR5695, ITPKC, LOC101927557, PRR12, CDC14A, RPLP1, AP003392.4, ENSG00000237775, NDUFAF6, NEMP2-DT, RCN3, AP2S1, ENSG00000188223, IL12A,
PARP12, AC004771.4, KRT18P13, HIPK3, STEAP1, SESN3, AC027031.2, ASF1B, DDX47, MT-TL1, CACHD1, DMAC2, SLC66A2, PTPMT1, UPK2, AL353732.1, MIR3124, RAD23A, EIF5, ENSG00000243491, LIPA, AC104985.2, RPS9, YPEL3, SLC24A1,
JUN, FAM3A, MITD1, MED21, MAIP1, TCEANC2, CHI3L2, LARP1B, SVOPL, PCSK5, FER, NET1, CNST, CCDC71L, MRPS33, TMEM52, H4C2, ZNF747-DT, CHST3, SINHCAF, LOC124901861, ENSG00000267322, LIPT2, CAPZA2, CDC20-DT,
NPC2, XPNPEP1, TRAV18, TNFRSF10A-DT, MIR1289-1, FAIM2, SYNPR, YIF1A, ENSG00000245552, SEPHS1, KIAA0319L, BECN1, EVA1B, MUSTN1, TBX2, ZBED8L, DNMBP, USP11, AUTS2, LINC01703, ENSG00000224711, MLF1, UTP15, RNA5SP200, PTGES3,
STMP1, CLTCL1, AFAP1-AS1, BIN1, RAD21, RAB19, TJAP1, PAPLN, AL021707.3, LINC02482, LINC01619, AC015871.4, ENSG00000283084, CPE, GLI2, ENSG00000275688, H4C16, MSGN1, RPL34, ENSG00000258519, PEX2, ZNF106, VTRNA2-1, DIS3, AL023803.3,
SH3RF2, AC009088.3, AP1M1, HNRNPA3, ENSG00000270954, FKBP11, ENSG00000278999, TRMT44, CNOT3, TACC2, UQCRC1, TESMIN, DHFR2, NDUFC2, PCYOX1, ZNF623, SSR3, CD24, MRNIP-DT, ABHD5, LOC100130357, MOCS3, AK3, OSBPL1A, ENSG00000243501,
MAP3K9-DT, IKBKE, NABP2, ARNT2, LOC105372988, KLHDC3, FARSA, KPNA4, ACTL6A, TRIM15, ARMCX4, LEMD3, SMARCA4, TRMT61A, GSTM3, ENSG00000277324, FAM86HP, TMEM42, ZNF274, RNF183, ZNF358, AL161756.1, FAP, SOX13, ENSG00000260668,
DPY19L2P4, ENSG00000283156, TIA1, SLC22A4, AC108751.4, C21orf58, CCZ1P1, ENSG00000253618, IL32, GYS1, MRPS21, FAM43A, TSC2, GALNT12, SREK1IP1P2, IGLV9-49, AKAP10, TRPM6, ENSG00000212127, FANK1, ZCWPW2, ABLIM1, MTA1, NPIPB8, FXN,
ENSG00000255145, SPATA33, ENSG00000197536, RETSAT, SGCE, ENSG00000243495, AC073508.3, ATP6V1G2-DDX39B, ENSG00000257489, SORBS3, FOXD1, FBXL13, RPL5P24, ADGRG1, CLPP, SDC1, FBXL17, ENSG00000226965, AC074327.1, ENSG00000263212, MAFG, CCDC40, HEBP2, DLEC1, ENSG00000224671,
DENND1A, ENSG00000233723, SORBS1, FCSK, GSTK1, LINC02851, AGBL5, CYYR1-AS1, STARD4, PPP1R21, IQSEC1, ANKRD13D, KHDRBS3, ITIH4, PTRHD1, SEC24D, MOB3A, CDYL, DRG2, MIOS, STIP1, SATB2, ENSG00000253125, SHC4, ENSG00000226212,
MIR759, ZNF133, SIKE1, PGK1, TMEM223, DDX42, L3HYPDH, SPA17, TBC1D13, ENSG00000248949, AC007996.1, CERS4, ANK3, PHB2, PTGER2, MVB12A, UBQLN4, BLTP3A, RB1CC1, PIK3CB, AL353708.1, RPL12, ECSIT, RBAK-RBAKDN, CPSF2,
ATP13A2, TSPAN10, ABCC5, METTL1, TSPEAR-AS1, INO80B, HSF2BP, RNU4-40P, SRP14-DT, GTSE1, GID4, SMARCAD1-DT, AC126696.1, ENSG00000215447, NEIL1, FAM21EP, TMEM205, ENSG00000256950, ADPRHL1, NMT1, MIR6076, ATR, FAM87B, GLOD4, PIK3CA-DT,
ARL2BP, AC022509.4, PEX14, XPA, MKRN2OS, EIF2B1, CTAGE10P, ZNF850-DT, EBLN3P, ACP5, TGDS, GAREM1, PALMD, ENSG00000279171, MYO18B, PPP1R14D, SOX11, PCNX3, CDH3, TSPAN3, DHX35, CLCA4, ERMARD, ARL14EPL, OLFM2,
FOXE1, PIGP, SYT8, MOB3C, EPHB4, HOOK2, TMCO6, HYAL3, APOBEC3H, SKI, DDRGK1, ENSG00000277460, ZMAT2, LOC107984399, ADNP2, NRIP1, ENSG00000262703, ENSG00000277583, LOC101927572, MGA, CENPO, PEF1, RASGEF1C, POLM, WIPI2,
FXYD6-AS1, SLC35D4, AK5, NOMO3, ENSG00000253266, NDUFA9, AL138831.1, ZC4H2, LOC124904048, HBP1, SEC22B, ZSCAN20, LOC101929270, RN7SL738P, TAF8, PPP4R3B-DT, PDCD1LG2, RNU6-1069P, PELO-AS1, MIR3196, ORC6, CRYBG2, TRAM2-AS1, HYLS1, ZNF529-AS1,
CARD8, CKS2, TSPAN17, PYGO1, ENSG00000247317, PDXP-DT, AC025287.2, RADIL, GLYCTK, FAM13A, DDX11, BLOC1S6, PPIL2, CCDC149, DHRS7, IFT54, SLC17A9, POU6F1, TOX4, ENSG00000248216, ENSG00000237945, C18orf54, PPP6R3, PSMD13, ZDHHC2,
PIK3AP1, TRERF1, RN7SKP292, SMARCC2, C3orf49, PSENEN, WDR73, MRPS15, LYRM7, KDM5A, OR13J1, AGPS, ABCC3, GPATCH4, DUBR, CACUL1, LZIC, LRIG1, KRTAP5-AS1, CYP4F8, TMEM50B, KDELR2, CNOT6L, ENSG00000259130, SLC22A5,
AHNAK, ZNF653, ZNF56P, MEF2A, RFX5-AS1, LOC100421658, AC087477.5, GDF11, HSPG2, TUBG1, MIR5002, CTDSP2, ZMAT5, EMC3, WHR1, PXK, PTPN21, PUS3, CNOT1, INPP5B, ENSG00000229582, CARD16, BX322234.2, ITGB2, KCMF1,
NUP160, C10orf67-AS1, MCM8-AS1, LOC105379311, SENP5, TMEM11-DT, RGS2, PROSER3, SEZ6L, LINC02548, PHF20L1, ZNF839, MCM9, ABHD2, SYT7, ARTN, MIR4710, AEN, OSMR, SETBP1, EBAG9, TRIM52, SRRM5, GUF1, LINC01433,
PRICKLE3, ZHX2, LINC02541, COPS9, DNPEP-AS1, LINC00240, AP001412.1, SLC27A4, UQCC5, LOC100287290, ENSG00000213204, ENSG00000257763, ENSG00000283000, AC090506.1, MIAT, BAIAP2L2, AC243571.2, RUNX1T1, RPH3AL, ENSG00000267360, ZNF532, ENSG00000224555, NGF, CEP250, SFTPD,
IER5, SUGT1P3, ENSG00000100101, DELE1, ATXN7L1, ABHD16A, MIR99AHG, EEF1D, RBM3, SERINC1, ZNF616, ENSG00000283263, SPRY2, LONRF1, ENSG00000262681, PTPN18, SNRPB, ABHD17A, ENSG00000258691, FAM228B, FAM76A, CUL9, TLE6, ENSG00000226912, EVPLL,
PAQR7, FHAD1, RDH10-AS1, ENSG00000198106, CAST, SNRNP48, ENSG00000255872, RNU2-2, AP003068.1, ENSG00000281039, CWF19L1, MRPL36, ZDHHC14, RPS11, AL442638.1, HORMAD1, SNX15, MED29, MT1F, AC015853.2, TRIM44, ZNF285, ENSG00000280893, MRFAP1L2, KANSL2,
H3C11, KRABD5, PDE6D, PLEKHG5, ITGA5, CNOT6, SPRY1, AP001267.4, TNFSF18, ENSG00000259577, GMCL1, HEG1, PLXDC2, C1QTNF1, P3H1, MTCP1, SCGB1D5P, PRDM15, AUNIP, CCDC126, URB1, ENSG00000258636, LINC01206, ENSG00000259347, KLF16,
MOGS, CSTF1, SRP19, TWF1, SEPTIN7P1, PDXP, APAF1, CSK, AC105271.1, QRSL1, PPP1CB, PYGB, LRP1, PEPD, GCSH, NEDD1, ADD3-AS1, CAPN10, ADCY3, ETHE1, NARF-AS2, CDCA5, ENSG00000235549, AC245052.1, MCF2L2,
TSKU, AL137802.2, SERINC3, GRAMD1B, AK2, MRPL27, TTC23L-AS1, ZNF692, TP53I11, MCM6, NDUFS5, ENSG00000237530, TAFAZZIN, ARHGAP21, ATRNL1, PDHX, DLST, TDO2, TMEM178A, PUS10, USP49, ANKRD13A, OTX2, ZNF627, POU2F1,
JUND, AP000894.4, MZT2B, TGFB1, ENSG00000264057, EPGN, AF111167.1, ACVR2B-AS1, ENSG00000237154, ENSG00000273297, HOXC-AS1, MED8, ENSG00000270982, APC, AL160411.1, CAMSAP2, ENSG00000225760, LINC01569, AC104135.1, ENSG00000267375, ENSG00000263809, ENSG00000224311, LINC00472, ENSG00000258186, TRIM55,
SNORA21, CRCP, CRACR2B, FBXO32, NEK11, IGLV1-47, AC104123.1, RAB5B, ENSG00000275645, MRPL55, GHITM, NEK6, PRKDC, IMMT, GBF1, TAF3, ISG20, CLCF1, PPP2CA, RN7SL346P, ELK1, RNF14, FZD9, LINC01679, ERH,
AMD1, RNU6-826P, SCP2, SKP1, COL14A1, NAA60, HINT2, MEA1, BSN, SLC2A12, OTUD3, DGKI, MIR548H3, HEXIM2-AS2, NCOA2, LRP4-AS1, UBN2, MIR4259, ENSG00000257921, FAHD1, RRM2B, STK35, PFN4, NAXD-AS1, LINC01350,
AARD, POLR2H, TEX41, ZCWPW1, CPEB3, DYNC2H1, TAOK1, SIK3, LINC02987, MARK2P19, PCDHGB7, ZNF71, LHX6, FGFR4, ZBP1, SECISBP2L, THUMPD3-AS1, PABPN1, ENSG00000267595, FAABTP, TMEM59, AC092675.2, ZNF18, CELF1, ENSG00000272741,
CDK5R1, NDUFV1-DT, ERGIC3, TTC3, AC034223.1, CCNC, WDR38, KMT5B, MTMR11, PER1, KBTBD2, DIXDC1, MYL12-AS1, DHCR24, CFAP20, MSLNL, MIEF1, PSD, ENSG00000213386, HEXIM2, BRD4, TLK2, PES1, NPHP4, ENSG00000280326,
PTPA, LOC100422399, HAS3, NMT2, MND1, CYSRT1, COL1A1, DEPDC7, PANX1, RHEX, SREBF2, ZCCHC10, MAPKBP1, PLA2R1, RBBP8, SCAMP4, NOMO1, ENSG00000272562, UBALD2, TRMT2A, TRIB3, PHLPP1, SV2A, SLCO4A1-AS1, ZNF268,
RBM24, SPATA41, CDCA2, LOC105371574, SLC45A4, LAT2, ENSG00000247199, CENPS, ZNF417, LRIG2-DT, AC008438.2, CNIH4, BCOR, CLEC7A, GDI2, GPC1, ITPKB, PMPCA, ACACA, CCS, JUP, DIRAS3, ENSG00000283224, CHCHD10, SOD1,
RABGGTB, MCM4, ADAM22, AL133255.1, ZNF420, GRIPAP1, CFAP298, ZNF341, ATXN2L, MIR2113HG, MEIS1, CYP2W1, SMIM5, ETFDH, IL1RAP, ECI2, ENSG00000214369, PDE7A, ENSG00000253535, ZNF202, TRA2B, AC012306.2, CT62, PRPF8, ABCC5-AS1,
AP001970.1, FAM168B, SNORD70, STXBP5-AS1, LINC02868, SCAMP5, PAFAH2, HYPK, MTMR2, LOC390332, GPR137, UTP18, SIRPA, C14orf119, AC004839.2, PSMC3IP, TXN2, PRRC2A, MFF-DT, CCDC90B, ACOX3, AL157813.1, ENSG00000244153, NIPSNAP2, PSMG3-AS1,
PPP3CB-AS1, NCBP2AS2, ENSG00000237193, GTF2I, ARAP2, TLL2, BCL7A, ZNF605, ADGRL1-AS1, BTF3, LSM3, RBM22, TXNRD3, BMI1, TMTC1, MTCO3P12, RAB11FIP1, NPAT, DLG3, LGALS3, RALGPS1, MAU2, ABL1, DDIT4, CDCA3,
RNF8, C3orf70, LOC101927822, ZNF329, MILIP, ZNF761, GPN1, ENSG00000229715, TXLNB, EHF, ENSG00000206120, DDO, CORO7-PAM16, DNM3, C1orf105, DOP1B, RASA3, SLC3A1, PCSK6, LINC01811, S100A16, LINC01259, SEPTIN7P9, ENSG00000280744, TOP1MT,
SVIP, NPRL3, SH3PXD2A-AS1, PEBP1, SPAG9, KANSL3, AL645939.4, LOC105376892, PMS2CL, CELSR2, FKBP9, AL353651.1, ELOF1, SLCO5A1-AS1, ZBTB34, COQ10A, ENSG00000228015, CCDC192, GALNT14, MAP4, CSGALNACT2, LARS1, ATP5F1C, SLC41A3, CHCHD7,
THAP4, STRN4, MIR4733HG, ENSG00000275630, ENSG00000246898, TMEM150C, VPS26B, DNAJC27, MEX3C, KCTD21-AS1, SMG9, PARP1, ITPK1, TCP11L2, RAVER2, ZNF629, TNS1, C3orf36, BOLA3-DT, LTBP4, SEC61G, SRP14, ENSG00000245750, RBM27-POU4F3, FAM86B2-DT,
AC079305.3, LACTB2, RUVBL2, MMEL1, CCNJL, LRP6, ENSG00000228242, ZBTB16, NEURL4, DUSP7, EXOC3, GLIS1, B4GALT4, SH3BP1, CTBP1-DT, CRMP1, CENPC, UST, PIDD1, ENSG00000279407, SYVN1, AMMECR1L, ENSG00000271495, TCEAL9P1, MRPL50,
RPS14, COPG1, PRR16, KCTD1, MTA2, MCAT, MTRES1, ENSG00000269741, RAB17-DT, DUOX1, OSBPL7, KLF5, LBH, ENSG00000273571, CCDC88B, RNU6-1191P, ENSG00000226213, ACTR6, ENSG00000263307, WDR45, BPIFB1, NSD2, ENSG00000279965, C1QL3, H1-10,
ST20-MTHFS, RBFOX2, AC016257.1, ENSG00000262879, LINC01116, PGBD5, XPNPEP3, EXT2, ENSG00000245281, PNKP, GADL1, GTF2A1L, CLDN11, GABRE, IMMP1L, SPATA1, SRFBP1, CDK15, SNX7, PCDH9, BUB1B, ILF3-DT, LOC124900275, ZBTB37, TIFA,
AC044849.1, U47924.1, ENSG00000271536, CACNA1A, RBM26, ZBTB44, ALDH1L1, ANAPC4, ENSG00000230955, LTBP3, STAG3, BBIP1, EPHB6, ENSG00000250061, MME, GCFC2, DPYSL2, SYCE2, CETN3, VCPKMT, ASIC1, NEURL2, PEX12, ENSG00000224187, PURG,
SEPTIN4-AS1, LINC02958, ELP1, RBM47, SNORD101, ZEB1, FRA10AC1, ENSG00000279306, ARL4A, INPP5K, SMPD3, PIGN, POLG-DT, SERPINF1, OSGEPL1, ARRDC1-AS1, USP2, GPX4, SLC35A2, N4BP2L1, PPP1R3F, ZSCAN32, PKP3, MAP3K5, RNU2-63P,
CCAR2, FHIP1A-DT, C19orf33, UROD, RNU6-142P, SMURF1, PPP4R3B, DESI1, TAB2, CATSPER2P1, KCTD14, SERPINE2, SCAF4, CCNJ, TMEM126A, ENSG00000257512, MTX1, AL591848.3, CMYA5, ZNF699, ENSG00000159239, GOLGA7, ARMC5, RNU6-8, INMT,
C1orf122, ENSG00000271395, MYLIP, MHENCR, ZNF286B, ENSG00000240050, PHKG1, MLH1, CFAP99, ZNF8-DT, GRPEL2, MYO5C, TUBB2B, CC2D2A, ELP4, CBX7, DDX19A, ALDH3B1, TM7SF2, TBC1D20, CRHR1, MOBP, IRF2BP1, MYLK3, QKI,
ARNT, ZNF596, PLK1, BSDC1, ENSG00000181135, LCMT1, RHOBTB2-AS1, LINC01117, AC079447.1, STOM, GAS5, DRC3, BCDIN3D, AL354892.1, AC009093.4, MUC12-AS1, ZNF680, EMC7, RBM12B-DT, SMURF2, ENSG00000237637, PHKB, A2ML1, ZNF8-ERVK3-1, ENSG00000200084,
RIN2, VMA22, FBXW7, AC074194.1, CTTN, CDCP1, NRP2, ITLN2, ENSG00000253603, RPP21, ATAD2, PDCD5, TMEM254, ENSG00000232455, ACTR1A, MYO15A, RNA5SP194, PSMC6, TBC1D22A, RRN3P1, ADCK1, CCL15, ENSG00000268744, PLA2G6, DPH5,
HARS1, ITGAV, AC127521.1, AXIN1, DPH7, VASH2, KAT6A, ATF1, OBSCN-AS1, PGC, SEMA3B, ZBTB38, MAPKAP1, RAP1B, PLCG1-AS1, ZNF33B, MAEA, FRMD3, RICTOR, ENSG00000265028, ENSG00000253688, ENSG00000240875, GABBR2, SOCS3, KLRG2,
SMDT1, GARRE1, AC092687.1, ENSG00000255073, RACGAP1, RFX8, ALG6, SSH2, GLCCI1, ENSG00000237004, ALPP, ENSG00000228667, CHRNG, TMEM120B, ENSG00000226864, MX1, RBMX2, PCK2, AHCTF1, MOB1A, ADAM21, AKAP13, RANBP10, ENSG00000264488, NRXN3,
H3C7, PELI1, SRP9, AGPS-DT, FKBP3, NPAS1, TPMT, ARF3, SLC2A4RG, RIMKLB, B3GAT3, APPL2, TEX14, ENSG00000219993, CHRM1-AS1, ENSG00000261514, TTC7B, POLE3, APBA1, CYFIP1, BEND6, TPT1, THAP5, CHMP1B, DACT3-AS1,
NAA16, ENSG00000237166, MSN, WDCP, ENSG00000233825, AL136309.4, DNASE1, STEEP1, ZCCHC4, LINC00609, LOC124900886, RPAP1, SMIM24, ABRAXAS1, TTC39A, C15orf40, MAPK1IP1L, OPA3, HMCN1, ACIN1, ENSG00000259372, AC000068.2, MED13L, SPSB1, CSRP1-AS1,
LOC101928008, MESD, UBE2M, PRKAB2, AXDND1, NELL1, PRH1, ZMYM5, MIR4727, LOC105370532, ATP5MF, ENSG00000251161, AP001437.1, TFB2M, PFKL, RNU12, RNU6-2, FAM53A, AC112236.2, YIF1B, POLR1H, LINC02569, CDK5RAP1, MT-CO1, ADAMTSL5,
ENSG00000277108, AP3M1, SNX4, GPANK1, CASP8AP2, H2AC12, LMO7, AC092673.1, OSGEPL1-AS1, MMADHC, RNA5SP456, RAB22A, DDX3X, MSI2, MYBL2, POLDIP3, LPIN1, SLC12A5, ADISSP, ENSG00000185168, AC007907.1, AC008655.2, AC100791.1, TTC19, MRPS34,
DCUN1D4, MANSC1, ENSG00000276991, ENSG00000137843, ENSG00000250629, CLIP3, VAPA, ANKRD49, NR3C1, TLDC2, KRTAP4-2, ENSG00000233868, SDC4, DERL1, FBXO31, AZGP1P1, LOC101927588, MIR583, PDZD8, BFSP1, SYT11, GRIN2A, GHET1, EXOSC9, KRT17,
CYB561A3, MTRF1, KLHL6-AS1, RNU1-30P, ZNF836, FHOD3, PARL, AGK, PTN, NCK2, MCRS1, SLC37A4, TBC1D3P7, RRS1, MEX3A, RPL36AL, HSPB2, PCBP1-AS1, OIP5-AS1, AC080013.5, ENSG00000273249, MCM10, ENSG00000272894, RIMS1, ENSG00000255730,
EMG1, SMARCD3, SFT2D2, MUCL3, EPS15, LMBRD1, SNHG29, PRIMPOL, PRCP, AJUBA, ZNF397, C18orf32, ENTREP1, GVQW3, GNB1, DMPK, LINC02366, EYA4, AL133243.1, SSC4D, STPG1, ZFAND5, H2AC21, GSK3A, PPP2R3A,
NCLN, TGIF2, CSF2, MAP2K2, HJV, BRSK2, FBXO3, TSR2, ATP5MGP3, KBTBD6-DT, LSM7, EPB41, APBB1, KCNQ1OT1, TRMT61B, SREBF1, AC005332.6, AHSA1, TSNAXIP1, ARMC10, AL138963.1, ENSG00000229273, RPS4XP16, MAN1B1, CEP57L1,
NSMCE1, GNB5, RAB5C, AL357127.1, PTDSS2, CORO7, ENSG00000260874, AP003555.1, NDUFB11, PRPF40A, NOCT, STAG1-DT, IKZF2, IMMP2L, MMP11, LUC7L, RSPH14, NR2F1-AS1, DISP3, NENFP3, SPECC1, PRR11, AGAP1, SNIP1, LBX2-AS1,
ENSG00000270604, ENSG00000258864, RPL21P90, TMEM33, FXYD6, TNPO3, GKAP1, RRN3, ENSG00000181355, HK2, ZBED11, FOXA3, TIMP2, ENSG00000253582, LINC02753, AC090236.2, DNAJC24, SERPINB6, SULT1E1, ITPR3, ENSG00000255900, PIP4P1, TP73, MYB, EPCAM,
RPS28, DEF8, PTPN6, DCAKD, SYNC, RNY1, EFNA1, FPGS, KLK10, RO60, GALE, CRELD2, AC007029.1, ZNF112, LCOR, PABPC4, ZNF436, CHROMR, TARS3, ARF4, GPNMB, SCN8A, MIR1207, ENSG00000266844, AC126773.6,
NHLRC3, AC087280.2, FHIT, RNF13, PHYHIP, KRT8, AC108863.2, PTPRS, FRMD6, AC012366.1, TFAP2A, CATSPERD, ZBBX, PIAS3, GCAT, PIKFYVE, SNPH, ZNF710, SBNO1-AS1, ATG10, SLC66A1, CAP1, SMCR8, EFNA4, CNOT11,
DXO, RETREG1, STK24, LSM8, AC008622.2, DUSP4, CPLANE2, KRT14, ERLEC1, PRDM4, DNPEP, SMC3, PPTC7, TNFSF13, INPP1, ENSG00000260493, ARHGEF33, ENSG00000269476, CAMKMT, TMEM191A, EEFSEC, DISP2, KRT10-AS1, ENSG00000269303, KIF5B,
COL17A1, AL365356.4, MRPL2, IFNGR2, CCDC81, CLMB, TRIM69, PSMA3, DENND5A, DDX5, ENSG00000226200, GPR137C, ZNF587B, SNHG5, RIOX2, TNK1, MIS12, ENSG00000259059, RNF169, TMEM9, ENSG00000225827, TSFM, NACA, ZCCHC7, UBP1,
ZWILCH, CD44, ALDH4A1, TPD52, GLT8D1, AC027449.1, TMEM210, DRAM2, VKORC1, SCAPER, EVI2B, TMEM50A, LAPTM4A, USB1, RTN3, ADCY9, MIPEPP3, AC007637.1, ATF7IP, PCNP, GRK3, RNASEH1, ENSG00000280035, LOXL2-AS1, ENSG00000240790,
MAFF, PLXNA2, FSIP2, STAU2-AS1, FBXO34, ENSG00000259164, ATF6B, CYP2R1, POC1A, AC008738.1, ABRAXAS2, H3C9P, ENSG00000279237, GNG12-AS1, MTSS2, CDK3, AC108868.2, CFL2, ZSCAN26, SART1, ZNF77, LINC00466, DYNLRB2, COL4A2, AKR1D1,
RANBP3L, AC007349.1, ADAP1, MXI1, TTC21B, TRPM7, PEX3, ENSG00000283352, MAZ, ZNF487, PRDM11, NAA40, ARHGAP22, TEX261, RNASE11, STK11, CYP27A1, PDXDC1, AP005329.3, AC034102.3, CDC20, PRR3, PPP6R1, MIR125B1, C19orf38,
ZFP62, AGTPBP1, RHBDD3, MED7, SMC6, MYO5B, CLDN16, AL163953.1, PRR29, AC013724.1, GLS2, TBCB, ENSG00000238290, CYB561D2, PIP4K2B, PDGFC, TCEA3, IL12A-AS1, POLR2B, NICN1, MTUS1, GPSM1, TNRC6C, GET4, ENSG00000188765,
SPPL2B, MYO9B, PCGF3-AS1, ACVR2B, AL035409.1, SLC46A3, MAP2K3, SPAAR, NUTM2A-AS1, LCTL, STARD7, HIST1H3C, ENSG00000279752, PPAT, DCBLD2, CCT6B, ENSG00000225880, MAP4K3-DT, ENSG00000224043, FLII, CLTC, RAB26, SNORA7A, SIAE, ENSG00000236347,
PRMT3, NEO1, ENSG00000215296, ROBO4, MYO19, ENSG00000249590, ENSG00000247324, ABHD3, CPED1, PLAU, RTKN, ZNF84, COG7, KLHDC1, CYP4F11, KLHL4, PPP3CC, AL035404.2, LRATD1, FBLL1, RNU6-92P, ENSG00000204188, DGUOK, H2BC3, RUNX2,
RNU6-563P, COMMD3, SMAD6, DNAH7, ZNF500, GCNT2, STRADB, DERL2, FAM111A-DT, TMEM69, GFER, COMTD1, ENSG00000237892, AP2B1, LOC124901405, EGFR, ZNF559, LYRM2, SORT1, MAN1B1-DT, DRD5, DPY19L1, FSTL3, EVC, SLC35G1,
DVL2, XRCC6, ENSG00000186184, EEF2, FAM156A, TCAF1, EEF1AKMT1, RUFY1, NUCB1, SKOR1-AS1, DENND3, ENSG00000268133, ODF2L, DESI2, FOXK2, NCK1, SKA2, ETNK1, ACO2, SP140L, ENSG00000230165, KCNH3, ENSG00000261220, LINC01606, SET,
ZNF768, TIMM29, ASF1A, DIABLO, TBXAS1, ENSG00000237682, COA6-AS1, AL139807.1, RN7SL444P, GTF2H4, ARID5A, ENSG00000238058, VASP, ENSG00000283321, USP45, UVSSA, C1orf159, TUBB8P1, TNRC6C-AS1, EIF3J, POFUT4, LOC105377134, TMEM115, MTAP, ADTRP,
LEO1, SPINT1, BOLA2P3, AL358781.1, ADAMTS9, GSTCD, STX18-AS1, ENSG00000260282, OSGIN2, HSD17B1-AS1, ZNF19, FBXL8, EEF1G, NIPAL1, ABHD12, ZNF649-AS1, NEUROD4, SH3TC2, TOX, RNF123, CYB5B, EFHC1, C1QL4, AC099066.1, ENSG00000261437,
HECA, ENSG00000267858, EHMT2, PROSER1, BICD2, ENSG00000223473, PRKAG2, AL109811.4, FICD, DHX38, PRRG4, ZNFX1, EIF3K, MAPKAPK2, MUS81, H1-0, ENSG00000254696, C2CD4A, AARSD1, BUD31, FAT3, CDC123, ENSG00000258325, ADGRF3, PIERCE2,
MRTO4, TXNDC9, GDF5, SNRPA1, SIDT1, GEMIN6, FXR2, CYP1B1, SBK1, NFKBIA, SLC25A11, KMT5A, SULT6B1, TIMM22, LMO2, UBE2E3, RBM25, MIR3939, ZNF696, AC068724.1, ATOSB, OGFRL1, ENSG00000253477, ZSCAN16, CHMP6,
AL135905.1, H2BC8, NDUFS2, SERPINB8, ZNF787, MTX3, ZNF140, ENSG00000196951, ARHGAP1, DPH1, SMAD5, AC087752.3, KMT2E, PCDHB10, ZRANB3, GRK5, CALM2P4, RBM17, C6orf120, ADAM15, GNAQ, RNU6-276P, AC112907.1, WARS1, SKA1,
CCDC82, ENSG00000260148, ZNF23, EPSTI1, SLC38A6, ENSG00000228791, LIF-AS1, TRAV8-3, BTNL12P, INTS1, KCNT1, ENSG00000258569, TPST1, SNAPC2, NDRG1, TMT1B, WASF2, MIR2117HG, AHDC1, CBX3, MT2A, ABCD3, ENSG00000279879, AC128709.3, YWHAQ,
AC242426.3, NOD1, RASSF9, BMPR1A, ZNF704, TRAM1L1, FARP1, PACSIN2, DPH5-DT, NFKB2, ENSG00000256377, FIZ1, THOC1, LINC01779, LRP2BP, RELN, ATP7B, INTS9, HECTD3, GLUD1, ENSG00000258404, RN7SL521P, ENSG00000271369, CARS2, HNRNPLL,
DUSP14, PRAF2, ZNF20, GET3, USP28, ZNF610, NOVA2, ENSG00000256206, COPS3, SMCHD1, DOT1L, LINC01923, TMX3, EXOSC5, KIAA1143, AZIN1, F8, ACBD5, CC2D2B, ENSG00000261242, AC008572.1, AC243585.2, BCO1, SMG1P3, FER1L4,
SMARCB1, MSTO1, SCARNA16, HK2-DT, SCARA3, RABL2A, YIPF7, DMAC2L, CDC16, ERGIC1, ENSG00000280053, AL360012.1, HINT3, ENSG00000259251, TERF2, CCNQ, LOC284788, ALPK1, CIP2A, GLIPR1, TMEM167B, ZNF213, MIR5787, TAF1D, LRRC41,
AC006157.1, OSBPL6, MTCH1, COL6A4P1, CDK5RAP2, FITM2, ARHGEF4-AS1, GMNN, MED16, LINC01844, AP003119.3, SRPK1, MAP2K7, RCBTB2, SGK1, IGFBP6, ENSG00000259319, CSNK1E, DHTKD1, POGLUT1, AHR, ENSG00000259925, ENSG00000244573, WDR74, C2orf15,
RAB40C, DAB2, KTI12, CWC22, AC019349.1, TTLL12, CHD3, ZNF22-AS1, AL512380.2, ANXA2, ENSG00000269014, DCLRE1A, Z93241.1, ENSG00000267314, MACIR, BORCS5, FAM174A, ADRA1D, RASSF8, MTOR, MYO10, ENOX1, ROM1, AC108025.1, NCEH1,
AC009831.1, ZFP1, LTO1, CRLS1, GORASP2, ACOT13, AC084262.1, NADK, ENSG00000238221, KASH5, ADRM1, MSH6, LUC7L2, SNU13, ENSG00000256566, CCDC15, DUOXA1, AC090527.3, PSD3, SLC38A10, C22orf46P, ANKRD50, RBSN, DHX8, TBC1D10B
